MP_ABSENT_SUCKLING_REFLEX
Mus musculus, MSigDB 2026.2.Mm, Mammalian Phenotype Ontology

inability to orient and open/close mouth in sucking pattern in response to external light touching or stroking of the chin

Exact source: MP:0001435

Members (14):
- Abca12 (ATP-binding cassette, sub-family A member 12)
- Cdk5 (cyclin dependent kinase 5)
- Clcf1 (cardiotrophin-like cytokine factor 1)
- Cntfr (ciliary neurotrophic factor receptor)
- Dhcr7 (7-dehydrocholesterol reductase)
- Dync1h1 (dynein cytoplasmic 1 heavy chain 1)
- Grin1 (glutamate receptor, ionotropic, NMDA1 (zeta 1))
- Grin2b (glutamate receptor, ionotropic, NMDA2B (epsilon 2))
- Igf2r (insulin-like growth factor 2 receptor)
- Inhba (inhibin beta-A)
- Kcnj13 (potassium inwardly-rectifying channel, subfamily J, member 13)
- Ntrk2 (neurotrophic tyrosine kinase, receptor, type 2)
- Pou4f1 (POU domain, class 4, transcription factor 1)
- Slc27a4 (solute carrier family 27 (fatty acid transporter), member 4)
